SGK1 (serum/glucocorticoid regulated kinase 1)
Homo sapiens, KEA3, PhosphoNetworks.rawKSI library

Content: substrates found on protein microarrays (PhosphoNetworks)

Substrates (21):
VAMP2, SYNJ2, TSC22D3, SLC27A2, MYRF, SOX10, OTUD7B, PLG, RBM17, CSRP3, NDUFB4, RUFY3, ZDHHC11, SAP30, ASAP3, EIF2AK2, HCLS1, ZC3H10, CNOT10, MTA1, CCDC25
